Organism: Saccharomyces cerevisiae S288C
Source: Saccharomyces Genome Database phenotype annotations

Genes whose perturbation gives this phenotype (1):
- AGP2 (Agp2p): null, classical genetics PMID:23755272

Phenotype: small molecule transport: absent ((R)-carnitine)
Parent terms: is a small molecule transport: absent
